Organism: Mus musculus
Source: Gene Ontology annotations
Aspect: cellular component
Further genes annotated only to more specific terms: 315
Evidence codes: IDA direct assay; IEA electronic annotation; IMP mutant phenotype

Genes annotated directly (8):
- Mir122 (microRNA 122): part of, IDA PMID:30971389
- Mir144 (microRNA 144): part of, IDA PMID:30971389; IMP PMID:30971389
- Mir16-1 (microRNA 16-1): part of, IDA PMID:30971389
- Mir16-2 (microRNA 16-2): part of, IDA PMID:30971389
- Mir451a (microRNA 451a): part of, IDA PMID:30971389; IMP PMID:30971389
- Mir451b (microRNA 451b): part of, IDA PMID:30971389; IMP PMID:30971389
- Mir486 (microRNA 486): part of, IDA PMID:30971389
- Snd1 (staphylococcal nuclease and tudor domain containing 1): part of, IEA

GO term: RNAi effector complex
Any protein complex that mediates the effects of small interfering RNAs on gene expression. Most known examples contain one or more members of the Argonaute family of proteins.
Identifier: GO:0031332
Parent terms: is a ribonucleoprotein complex
Child terms with annotated genes: RISC complex (321)
